Organism: Homo sapiens
Source: RegNetwork

Targets (2):
- PCBP2 (poly(rC) binding protein 2)
- MYC (MYC proto-oncogene, bHLH transcription factor)

Regulator: CNBP (CCHC-type zinc finger nucleic acid binding protein)
